Organism: Mus musculus
Source: Enrichr library GeneSigDB
Set type: gene signatures transcribed from tables of published papers
Resource: https://pubmed.ncbi.nlm.nih.gov/22110038/

Genes (850):
Birc5, Rbbp7, RP23-211O23.2, Acsl4, Gm26330, Tnfaip2, Ly6a, Cirbp, Ptdss1, Ptpre, H2az1, Lat2, AC126454.1, Smad1, Spcs2, Snx12, Acyp1, Cfp, Degs1, Slfn2, Rps5, B4galnt1, Necap1, Nfe2l2, Actn1,
Chmp4b, Mthfd2, Tbk1, F10, Uba1, Lsr, RP23-426M5.1, Atxn10, Ero1a, Tmem165, Glmp, Trappc2l, Ezh2, Syngr1, Palm, Smc2, Myef2, Hlx, Rbmxl1, Pla2g4a, Ptafr, Rbl1, AC167036.1, Apoc2, Dnajc9,
Aldh2, Nelfe, Otud4, Ywhag, Trp53, Ttk, Mpp1, Ncaph2, Hadhb, SNOU83B, Kctd10, Epb41, Ncaph, Retreg1, Tagln2, Ezr, Kif2c, Irag2, Ckap2, Trim59, Hprt1, Ptms, Pck2, Gnpda1, Fgr,
Fkbp3, Was, Sema4d, Hmgn1, Snora64, Nap1l1, Msr1, Lrp1, Cd300c2, AC134441.1, Rin2, Lgals3, RP24-385A10.4, Unc119, Nars1, Arpc3, Fads1, Srsf11, Rps6, Ier5, Capn2, Usp4, Ctsd, AC122481.1, Gucd1,
Cd47, AC102575.2, S100a13, H2-Ab1, Ndufab1, AC141567.1, Nipbl, Hnrnph1, RP24-255G1.8, Sat1, Ap5s1, Sfmbt2, Mprip, AC154849.1, Fdps, Pdk3, AC158155.1, Lta4h, Anxa1, Srsf7, Ctsh, AC147029.1, Fasn, Slc25a4, C1qa,
Stmn1, Tial1, Ccl9, Map7d1, Ncf1, Plaur, Rhod, AC146299.1, Aldoa, Rere, Gabarap, Uhrf1, Iqgap1, Lbr, Gcnt1, AC154213.2, Tcf4, Clcn3, Rrm1, Anpep, Rnf149, Anxa4, Rps3, Nav1, Cct5,
Npc2, Psat1, Rpl7, Krtcap2, Lst1, Hsp90aa1, Bmyc, Grn, Xrcc6, Dpm3, Csrp1, Eloc, Coro1a, Atp6v0a1, Gars1, Ugt1a1, Cndp2, Ogdh, RP24-92L16.2, Ppp1cc, Dcaf1, Bid, Flnb, Rangap1, Mmp12,
Cyba, Aif1, H2-Q7, Smad2, H2-L, Ly6e, RP23-338E5.2, Cct7, SNORA66, Sertad1, Acox1, AC123856.1, Ctnnb1, RP23-396N8.2, Rpl8, Slc11a1, MMU-MIR-106B, Tars1, P2rx4, Ptpn1, Spdl1, Sf3b1, Ada, Racgap1, Cd68,
H2bc4, SNORD36, Pld3, Prdx4, Dnm1, Rab3d, Emg1, Dctpp1, Cbx5, Pxn, Leprot, Gstm1, Stat6, Gsto1, Hmgcs1, Atp6v1c1, Plk1, Maged1, Dipk2a, Asxl1, Cd74, Slc7a5, Znrd2, Ivns1abp, Slc61a1,
Rdx, H2-Aa, Adprh, Suclg2, Mdm4-ps, Cdca7l, Hdgf, Cd44, Gsn, Qki, Tubb2b, Tmbim1, S100a10, Cstb, Cd28, Dhrs3, Sf3a1, Cbx6, Mdfic, RP23-161B9.5, Gna12, Gpi1, Dctn3, AL589670.1, Gusb,
BC031181, Cnih1, Pten, Pfkp, Agtrap, Slc38a2, Rab7, Rnf145, Rassf5, AC122291.2, Myo1f, Cars1, Hsd17b11, Aplp2, Gns, Ptgis, Vbp1, U7, Hsp90ab1, Lgals1, Apobec1, Gng10, Snx1, Timp2, Kif22,
H2az2, Asap1, Akr1a1, Srgn, RP23-459F14.1, Rnf167, Pttg1ip, Prkcd, Akr1b8, Dad1, Snx3, Calm1, 4933407I18Rik, Tpd52, Guca1a, Mpeg1, Cmtm6, Itgam, Rpl30-ps1, Mthfs, Btf3, Arl4c, Arl14ep, Dtl, Dmpk,
Snora3, Sec61b, Atp5if1, Folr2, Tmem160, Acsl5, Ebi3, SNORD14, St6gal1, Cmpk1, Jak1, Stx12, Itpr2, Slc2a1, Cdk1, H13, Vps26c, Twf2, Jak3, Mapk6, TPT1P, Asah1, Crip1, 5S_RRNA, Alyref,
Nelfcd, Itgb5, Slc39a4, Cdca8, Ccnd1, AC140047.1, Snx2, Cebpa, Ltc4s, AC152825.1, Hmgn5, AC164607.1, Galnt2, AC123647.1, Rnh1, Cox6c, 2810025M15Rik, Ccna2, Ddit4, Gm10481, Tpi1, Tnfrsf9, Prc1, St3gal6, Cd81,
Rab31, Brca1, Nsmce4a, AL627104.1, SNORD20, Tcea1, H1f2, Gatm, Cd5, Dab2, Rhoa, Ufm1, Stom, Cbfb, Cdc6, Itm2b, Rps19, Klhl21, Cpne3, Clic4, Arrb1, Tfdp1, Ccl3, Bnip3l, Itga6,
Mindy1, Bub1, Ptprc, Asf1b, Coro1b, Nfkbia, Ctss, Nisch, Fabp5, Pon2, Kif11, Scarb2, Ccl4, Slc4a7, Rad50, Golph3, Park7, Pola2, Sgk1, Pros1, Tpp1, Npy, Basp1, Ski, RP23-103D7.2,
Hopx, Cadps, Tnfrsf1b, Itgb7, R3hdm1, Pkm, Rps23, Prim2, C1qc, Nde1, Snora62, Prr13, Sp3, C1qb, Adgre5, AC102376.1, Comt, Pcbp2, Fcer1g, Fxyd5, Jarid2, Rsrp1, Arf1, Ugdh, Atf6,
Rab9, Tbxas1, Sh3gl1, RP24-201D17.1, Mcm5, Ctsz, Lasp1, Nusap1, Lgals9, CT571277.2, Msmo1, Msrb1, G3bp1, Dtymk, Stxbp1, Ccdc12, Gba1, Nras, Adss1, Atp6v1b2, Rrm2, Mid1ip1, Aurka, Bach1, Anln,
Wbp1l, Fignl1, Cdca7, Vps29, Vars1, Iars1, Eif3e, Asns, Rac2, Lsm8, Pdlim1, Mgat1, Cpq, Cops4, Plin2, Cks1b, Wdr1, Anp32e, Rnase4, Fam20c, Zfp36l1, Gtf2a2, Ube2l3, Eif1ax, Asf1a,
Septin9, Sgpl1, Il13ra1, Map1lc3b, Atp6v0e, Trim25, Slc25a36, St3gal5, Orc6, Rfc5, Mef2c, Atp6v1d, Ankrd13a, Cd53, Zfp36l2, Cytip, Pdha1, Hnrnpa1, Atp6v1e1, Mir705, Atp2a3, Nfic, Emp3, Cd72, Tmem176a,
Nub1, Tgfbi, Lmna, Tubb5, Bcl2a1a, Plod3, Tipin, Kpna2, Fdft1, Gnb1, Rps7, Znrf2, Hmgcl, Gtpbp2, Psap, Ctsb, Tbrg1, Csf2ra, Baiap2, Man2a1, Eif2ak2, Sptan1, Bnip3, Pola1, Abcg1,
Coro1c, Rpl24, Chp1, Ube2r2, Egr2, Bub3, Ap3b1, Rbbp4, Ddx1, Mafk, Egln1, Clec4d, Adam10, Ap3d1, Csf1r, Tuba1a, Aspm, Idi1, AC158913.1, Snord57, Raet1d, Idh1, Apbb1ip, Jpt1, Ccl2,
Ptpn6, Slc4a2, Npc1, Hsd3b7, Eid1, Tgfb3, Iqgap3, Myo10, Syk, Mnt, Ssrp1, Fam76b, CT030166.1, Slfn4, SNOMBII-202, Lyz1, Hjurp, Fam3c, Rad21, Snx14, RP23-148P12.3, Lmo4, AC147239.2, Aldoc, Trim28,
St8sia4, Lsp1, Il1r2, Pttg1, SNORD77, RP24-252K15.1, Tnfsf9, Tmem14c, Rps15a, Pkp4, Smc4, RP23-365O6.1, Diaph1, Cd52, Kif23, AC131120.1, Lamtor1, Tmem106c, Selplg, RP24-417N21.2, AC163389.1, Acot7, Sqle, Mcm4, Pimreg,
Tpst1, Ank, Itgb2, Cnn2, Ndfip1, Atf3, Brix1, RP23-152G20.2, Mcm3, Zfand5, Rhoc, Fkbp5, Nup88, Snord95, Slc9a1, Rpl22l1, Cmtm7, Mcm2, Rbm39, Dusp16, Txndc17, Pold1, Cst3, Vps41, Vav1,
App, Tprg1l, Slpi, Dnase1l1, Cap1, Hsph1, Mknk2, Nagk, Ptpn9, Tmem179b, Ccnb2, Rpl12, Aurkb, Capzb, Aldoart2, Cd93, Acaa2, Rtn4, RAB1, Snrpa1, C3ar1, Eprs1, AC164123.1, Ctsl, Renbp,
Rragc, Arhgap1, Il10rb, Procr, Mff, Lamp1, Cebpb, Anxa5, Ceacam2, Med10, Kif4, Srxn1, Slc25a39, Sinhcaf, Tollip, Cited2, Rps26, Litaf, Ifitm6, Dpp7, Nop10, Por, Esyt1, Slc7a7, Lamtor4,
Atp6v1a, Snord34, Shisa5, Atp1a1, AC154824.2, Reep5, Hat1, Mbnl1, Id2, Igfbp4, Fam162a, Ahcy, Cpt1a, Ptgs1, H2ax, RP24-188M1.3, Samhd1, AC122881.1, Parl, AC113961.1, Pld4, Wdr26, Zfp36, Tmed2, Eno2,
Sri, Sap30, Atp6ap1, Ifnar1, H2ac25, Cdc20, Napsa, Cd48, Tmem50b, Galnt1, Naca, Fxyd2, Fnbp1, Rpl37a, Ccnf, Aimp1, Apoe, Emp1, Saa3, Gch1, Flii, Cd164, Zfpm1, Ctsk, Aqp9,
Spata13, Ap2m1, Tcf19, Serpinb6a, Dck, Pdk1, Cybb, Zmynd11, Cdk18, Rpa3, F7, Gstm5, Stx4a, Tmed7, AC154214.1, Commd6, Srsf2, Pcna, Tcirg1, Calm2, Ahnak, Plk4, Lgmn, Ets2, Gpr137b,
Ccng2, Sirt2, Csf2rb2, Ect2, Hck, Ctsc, Anxa6, Hmgb1-ps1, Pea15a, Tmem176b, Scd2, Gltp, Fn1, Mki67, Atp6v0b, Arhgdib, Sack1e, Ccni, AC131178.3, Gm2a, AL672084.1, Impdh2, Gorasp2, Ncf4, RP23-346N8.2,
Nedd8, Ssu72, Topbp1, Prps1, Mcl1, Lipa, AC155252.1, Pirb, Lilrb4a, Nme2, Rps27, Anxa2, Dnmt1, Ftl1, AC151908.1, Blnk, Eif2s3x, Mad2l1, Txnip, Bcap31, Vamp3, Tnfsf12, Edf1, Vasp, AC102561.1,
Dusp6, Prmt1, Top2a, Atg7, Ccnb1, Nes, Ifngr1, Lilra6, Id3, Csprs, Ninj1, Sptlc1, Macf1, Nono, Eng, H2-Eb1, Hax1, Ostf1, Herc1, Incenp, Pi4ka, Acp2, Zranb2, AC164315.1, Atp6v0d1,
Adgre1, Sae1, Marcksl1, Fam167b, Foxm1, Dstn, Pgk1, Capns1, Rpl10a, Fcgr2b, Eed, Plau, Rmnd5a, Clta, F11r, Txn1, Sptbn1, Bag1, Man1a, Cdt1, Slc66a3, AC102441.1, Ndrg1, Cnbp, AC124681.1

Gene set: 15474998-tableS1b
Study: PMID:15474998
